GO term: AIP1-IRE1 complex
Species: Gallus gallus
Database: Gene Ontology annotations
Description: A protein complex consisting of IRE1 (inositol-requiring enzyme-1) bound to AIP1 (ASK1-interacting protein 1/DAB2-interacting protein).
Identifier: GO:1990597
Synonyms: IRE1-DAB2IP complex
Parent terms: is a protein-containing complex
Aspect: cellular component
Evidence codes: IEA electronic annotation

Genes annotated directly (2):
- DAB2IP (DAB2 interacting protein): part of, IEA
- ERN1 (endoplasmic reticulum to nucleus signaling 1): part of, IEA
